DMBT1 (Homo sapiens): relations recorded in curated interaction databases

DMBT1 interacts with APEX1 (BioGRID) [PMID 28986522]; ARHGAP12 (IntAct/BioGRID) [PMID 28514442]; BIRC2 (BioGRID) [PMID 27637083]; CAV1 (IntAct) [PMID 17353931]; CDK5RAP3 (IntAct) [PMID 17353931]; CDK6 (IntAct/BioGRID) [PMID 23602568]; CHD4 (BioGRID) [PMID 28977666]; CLCN2 (BioGRID) [PMID 33961781]; CLK1 (IntAct/BioGRID) [PMID 32707033]; COPS6 (IntAct/BioGRID) [PMID 21145461]; CRNDE (BioGRID) [PMID 27637083]; DDX31 (IntAct/BioGRID) [PMID 28514442, 33961781]; DISC1 (IntAct) [PMID 29961565]; EBF2 (BioGRID) [PMID 33961781]; EID1 (BioGRID) [PMID 26631746]; ELOA2 (BioGRID) [PMID 33961781]; FKBP14 (BioGRID) [PMID 33961781]; FNDC5 (BioGRID) [PMID 33961781]; FRMD1 (IntAct/BioGRID) [PMID 28514442, 33961781]; GJB5 (BioGRID) [PMID 33961781]; GNG8 (BioGRID) [PMID 33961781]; GOLGA8A (BioGRID) [PMID 33961781]; GSK3B (IntAct/BioGRID) [PMID 30824926]; HBM (IntAct/BioGRID) [PMID 28514442, 33961781]; HTN3 (BioGRID) [PMID 26544073].
DMBT1 interacts with ICE2 (IntAct/BioGRID) [PMID 26186194, 28514442, 33961781]; IRS1 (IntAct) [PMID 10101009]; ITLN2 (BioGRID) [PMID 33961781]; KLK10 (BioGRID) [PMID 33961781]; KPNA4 (IntAct) [PMID 22810585]; MAGEB4 (BioGRID) [PMID 33961781]; METTL3 (IntAct/BioGRID) [PMID 29507755]; NINL (BioGRID) [PMID 26485645]; PABIR3 (BioGRID) [PMID 33961781]; PARD6B (IntAct/BioGRID) [PMID 14676191]; PCK2 (IntAct/BioGRID) [PMID 28514442, 33961781]; PMEPA1 (BioGRID) [PMID 33961781]; PPCS (BioGRID) [PMID 33961781]; PRDM16 (IntAct/BioGRID) [PMID 24981860]; PRKX (BioGRID) [PMID 33961781]; RANBP9 (BioGRID) [PMID 35833506]; RIBC1 (BioGRID) [PMID 33961781]; RUNX1 (BioGRID) [PMID 28533407]; SFTPA1 (IntAct/BioGRID/HPRD) [PMID 10101009]; SFTPD (IntAct/BioGRID/HPRD) [PMID 9153228, 10101009]; SFXN4 (BioGRID) [PMID 33961781]; SLITRK2 (BioGRID) [PMID 33961781]; SMC3 (BioGRID) [PMID 31010829]; SNX27 (IntAct/BioGRID) [PMID 28514442, 33961781]; SPNS3 (BioGRID) [PMID 33961781].
DMBT1 interacts with STK11 (BioGRID) [PMID 33961781]; TIMM10 (BioGRID) [PMID 33961781]; TMEM176B (BioGRID) [PMID 33961781]; TWF1 (BioGRID) [PMID 33961781]; USB1 (BioGRID) [PMID 33961781].